# translation initiation factor binding

Organism: Sus scrofa
Source: Gene Ontology annotations
Aspect: molecular function
Evidence codes: IBA biological aspect of ancestor; IEA electronic annotation

Binding to a translation initiation factor, any polypeptide factor involved in the initiation of ribosome-mediated translation.

Genes annotated directly (4):
- GLE1 (GLE1 RNA export mediator): enables, IBA
- EIF2B5 (eukaryotic translation initiation factor 2B subunit epsilon): enables, IEA; IBA
- EIF3F (eukaryotic translation initiation factor 3 subunit F): enables, IEA; IBA
- EIF2S2 (eukaryotic translation initiation factor 2 subunit beta): enables, IBA

Genes annotated directly: enables, IEA (7):
DDX3X EIF3C EIF3M FMR1 LOC102161719 TRIM32 ZPR1

Further genes annotated to more specific terms (11):
ANGEL1, EIF4EBP1, EIF4EBP2, EIF4EBP3, EIF4G1, EIF5, HHEX, I3LLC8, NCK1, PPP1R15A, PPP1R15B

Identifier: GO:0031369
Parent terms: is a protein binding
Child terms with annotated genes: eukaryotic initiation factor 4E binding (7); eukaryotic initiation factor eIF2 binding (5)
